Organism: Mus musculus
Source: MSigDB 2026.2.Mm, Mammalian Phenotype Ontology

Members (6):
- Exosc1 (exosome component 1)
- Arfrp1 (ARF related protein 1)
- Tln1 (talin 1)
- Rab10 (RAB10, member RAS oncogene family)
- Pelo (pelota mRNA surveillance and ribosome rescue factor)
- Trim59 (tripartite motif-containing 59)

Gene list: MP_ABSENT_EXTRAEMBRYONIC_COELOM
absence of the fluid-filled spaces formed within the mass of extraembryonic mesoderm that later fuse to become a large extraembryonic cavity
Exact source: MP:0011209
